ABC-type amino acid transporter activity
Pseudomonas aeruginosa PAO1, Gene Ontology annotations

Enables the transfer of a solute or solutes from one side of a membrane to the other according to the reaction: ATP + H2O + amino acid(out/in) = ADP + phosphate + amino acid(in/out).

Identifier: GO:0015424
Synonyms: amino acid-transporting ATPase activity; ATP-dependent amino acid transmembrane transporter activity
Parent terms: is a amino acid transmembrane transporter activity; is a ABC-type transporter activity
Child terms with annotated genes: ATPase-coupled polar amino acid-transporter activity (1); ABC-type D-methionine transporter activity (2)
Aspect: molecular function
Evidence codes: IEA electronic annotation

Genes annotated directly: enables, IEA (7):
- hisP (histidine ABC transporter ATP-binding protein HisP)
- PA4192 (ABC transporter ATP-binding protein)
- PA5152 (ABC transporter ATP-binding protein)
- aotP (arginine/ornithine ABC transporter ATP-binding protein AotP)
- PA1339 (amino acid ABC transporter ATP binding protein)
- PA1256 (amino acid ABC transporter ATP binding protein)
- PA5074 (ABC transporter ATP-binding protein)

Further genes annotated to more specific terms (2):
- PA2350 (methionine ABC transporter ATP-binding protein)
- PA5503 (ABC transporter ATP-binding protein)
